# Finger syndactyly

Organism: Homo sapiens
Source: Human Phenotype Ontology gene annotations

Webbing or fusion of the fingers, involving soft parts only or including bone structure. Bony fusions are referred to as "bony" Syndactyly if the fusion occurs in a radio-ulnar axis. Fusions of bones of the fingers in a proximo-distal axis are referred to as "Symphalangism".

Genes with this phenotype in their diseases (183):
- BHLHA9: Mesoaxial synostotic syndactyly with phalangeal reduction (ORPHA:157801, very frequent); Tibial aplasia-ectrodactyly syndrome (ORPHA:3329, occasional)
- MECOM: Radio-ulnar synostosis-amegakaryocytic thrombocytopenia syndrome (ORPHA:71289, occasional)
- FGD1: Aarskog-Scott syndrome (ORPHA:915, frequent)
- SLX4: Fanconi anemia (ORPHA:84, occasional)
- FANCD2: Fanconi anemia (ORPHA:84, occasional)
- RPL10 (ribosomal protein L10): X-linked microcephaly-growth retardation-prognathism-cryptorchidism syndrome (ORPHA:435938, frequent)
- IFT122 (intraflagellar transport 122): Cranioectodermal dysplasia (ORPHA:1515, frequent)
- AKT1: Proteus syndrome (ORPHA:744, frequent)
- CCBE1: Hennekam syndrome (ORPHA:2136, occasional)
- BRIP1 (BRCA1 interacting DNA helicase 1): Fanconi anemia (ORPHA:84, occasional)
- NOTCH1: Adams-Oliver syndrome (ORPHA:974, frequent)
- UBA2: Aplasia cutis congenita (ORPHA:1114, occasional)
- WNT5A: Autosomal dominant Robinow syndrome (ORPHA:3107, occasional)
- BMP4 (bone morphogenetic protein 4): microphthalmia with brain and digit anomalies (OMIM:607932); Microphthalmia with brain and digit anomalies (ORPHA:139471, occasional)
- BBS2: Bardet-Biedl syndrome (ORPHA:110, occasional)
- SEMA5A: Monosomy 5p syndrome (ORPHA:281, occasional)
- ERCC4: Fanconi anemia (ORPHA:84, occasional)
- NAA10: Microphthalmia, Lenz type (ORPHA:568, frequent)
- MESP2: Autosomal recessive spondylocostal dysostosis (ORPHA:2311, occasional)
- WNT10B: Isolated split hand-split foot malformation (ORPHA:2440, frequent); split hand-foot malformation 6 (OMIM:225300)
- HOXD13: synpolydactyly type 1 (OMIM:186000); brachydactyly-syndactyly syndrome (OMIM:610713); VACTERL/VATER association (ORPHA:887, occasional)
- PSAT1: Neu-Laxova syndrome 2 (OMIM:616038, 3/12)
- FANCB: Fanconi anemia (ORPHA:84, occasional)
- DHCR7: Smith-Lemli-Opitz syndrome (ORPHA:818, occasional)
- SF3B4: Acrofacial dysostosis, Rodríguez type (ORPHA:1788, occasional)
- ROR2: Autosomal recessive Robinow syndrome (ORPHA:1507, occasional)
- DLL4: Aplasia cutis congenita (ORPHA:1114, occasional); Adams-Oliver syndrome (ORPHA:974, frequent)
- IFT27: Bardet-Biedl syndrome (ORPHA:110, occasional)
- FRAS1: Fraser syndrome (ORPHA:2052, very frequent)
- REV3L: Moebius syndrome (ORPHA:570, occasional)
- RAD51C: Fanconi anemia (ORPHA:84, occasional)
- WDR35: Cranioectodermal dysplasia (ORPHA:1515, frequent)
- PLXND1: Moebius syndrome (ORPHA:570, occasional)
- TRIM32: Bardet-Biedl syndrome (ORPHA:110, occasional)
- DOCK6: Adams-Oliver syndrome (ORPHA:974, frequent)
- OFD1: Orofaciodigital syndrome type 1 (ORPHA:2750, frequent)
- RBPJ: Adams-Oliver syndrome (ORPHA:974, frequent)
- ESCO2: Roberts syndrome (ORPHA:3103, occasional)
- PTDSS1: Lenz-Majewski hyperostotic dysplasia (ORPHA:2658, very frequent)
- MYH3: Autosomal recessive multiple pterygium syndrome (ORPHA:2990, very frequent)
- RAB23: Carpenter syndrome (ORPHA:65759, obligate)
- SOST: Sclerosteosis (ORPHA:3152, very frequent)
- MED25: Basel-Vanagaite-Smirin-Yosef syndrome (ORPHA:464738, occasional)
- LZTFL1: Bardet-Biedl syndrome (ORPHA:110, occasional)
- FAAP100: Fanconi anemia (ORPHA:84, occasional)
- FANCC: Fanconi anemia (ORPHA:84, occasional)
- GLI3: Greig cephalopolysyndactyly syndrome (ORPHA:380, frequent)
- SMOC1: Microphthalmia with limb anomalies (ORPHA:1106, very frequent)
- ARL6IP6: Cutis marmorata telangiectatica congenita (ORPHA:1556, occasional)
- FANCE: Fanconi anemia (ORPHA:84, occasional)
- PLEC: Aplasia cutis congenita (ORPHA:1114, occasional)
- CKAP2L: Filippi syndrome (ORPHA:3255, occasional)
- KCNJ8: Cantú syndrome (ORPHA:1517, occasional)
- NPHP1: Bardet-Biedl syndrome (ORPHA:110, occasional)
- WDR19: Cranioectodermal dysplasia (ORPHA:1515, frequent)
- RAD51: Fanconi anemia (ORPHA:84, occasional)
- FGFR1: Pfeiffer syndrome type 1 (ORPHA:93258, frequent); Pfeiffer syndrome (OMIM:101600)
- MKKS: Bardet-Biedl syndrome (ORPHA:110, occasional); McKusick-Kaufman syndrome (ORPHA:2473, occasional)
- RFWD3: Fanconi anemia (ORPHA:84, occasional)
- RBM10: TARP syndrome (ORPHA:2886, occasional)
- IFT43: Cranioectodermal dysplasia (ORPHA:1515, frequent)
- HDAC4: 2q37 microdeletion syndrome (ORPHA:1001, frequent)
- TCTN3 (tectonic family member 3): Orofaciodigital syndrome type 4 (ORPHA:2753, very frequent)
- CTNND2: Monosomy 5p syndrome (ORPHA:281, occasional)
- BBS7: Bardet-Biedl syndrome (ORPHA:110, occasional)
- GPC4: Simpson-Golabi-Behmel syndrome (ORPHA:373, frequent)
- KIFBP: Goldberg-Shprintzen megacolon syndrome (ORPHA:66629, occasional)
- BCOR (BCL6 corepressor): Microphthalmia, Lenz type (ORPHA:568, frequent)
- GJA1: Oculodentodigital dysplasia (ORPHA:2710, very frequent); Syndactyly type 3 (ORPHA:93404, very frequent)
- ITGB4: Aplasia cutis congenita (ORPHA:1114, occasional)
- ARL6: Bardet-Biedl syndrome (ORPHA:110, occasional)
- CCDC22: 3C syndrome (ORPHA:7, occasional)
- WASHC5: 3C syndrome (ORPHA:7, occasional)
- CHRNG: Autosomal recessive multiple pterygium syndrome (ORPHA:2990, very frequent)
- LMBR1: triphalangeal thumb-polysyndactyly syndrome (OMIM:190605, 5/12); Laurin-Sandrow syndrome (ORPHA:2378, very frequent)
- SDCCAG8 (SHH signaling and ciliogenesis regulator SDCCAG8): Bardet-Biedl syndrome (ORPHA:110, occasional)
- NEK9: Nevus comedonicus syndrome (ORPHA:64754, occasional)
- PHGDH: Neu-Laxova syndrome 1 (OMIM:256520)
- RB1: Monosomy 13q14 syndrome (ORPHA:1587, frequent)
- FGFR3: Saethre-Chotzen syndrome (ORPHA:794, very frequent); Lacrimoauriculodentodigital syndrome (ORPHA:2363, occasional)
- VPS35L: 3C syndrome (ORPHA:7, occasional)
- FANCF: Fanconi anemia (ORPHA:84, occasional)
- BBS9: Bardet-Biedl syndrome (ORPHA:110, occasional)
- MAD2L2: Fanconi anemia (ORPHA:84, occasional)
- SUZ12: Weaver syndrome (ORPHA:3447, occasional)
- VPS13B: Cohen syndrome (ORPHA:193, frequent)
- FBXW4 (F-box and WD repeat domain containing 4): Isolated split hand-split foot malformation (ORPHA:2440, frequent)
- NEK1: Orofaciodigital syndrome type 2 (ORPHA:2751, frequent)
- CDH3: EEM syndrome (ORPHA:1897, frequent)
- BBS5: Bardet-Biedl syndrome (ORPHA:110, occasional)
- RIPK4: Bartsocas-Papas syndrome (ORPHA:1234, very frequent)
- TP63: Isolated split hand-split foot malformation (ORPHA:2440, frequent); ADULT syndrome (ORPHA:978, very frequent); EEC syndrome (ORPHA:1896, occasional)
- PIK3CA: Megalencephaly-capillary malformation-polymicrogyria syndrome (ORPHA:60040, very frequent)
- GDF5: Proximal symphalangism (ORPHA:3250, occasional)
- TWIST1: Saethre-Chotzen syndrome (ORPHA:794, very frequent)
- IFT74: Bardet-Biedl syndrome (ORPHA:110, occasional)
- DLL3: Autosomal recessive spondylocostal dysostosis (ORPHA:2311, occasional)
- KCTD1: scalp-ear-nipple syndrome (OMIM:181270, 6/19)
- SALL4 (spalt like transcription factor 4): Acro-renal-ocular syndrome (ORPHA:959, occasional)
- FGF10: Lacrimoauriculodentodigital syndrome (ORPHA:2363, occasional)
- ARHGAP31: Adams-Oliver syndrome (ORPHA:974, frequent)
- NXN: Autosomal recessive Robinow syndrome (ORPHA:1507, occasional)
- WDPCP: Bardet-Biedl syndrome (ORPHA:110, occasional)
- IFT52 (intraflagellar transport 52): Cranioectodermal dysplasia (ORPHA:1515, frequent)
- BBIP1: Bardet-Biedl syndrome (ORPHA:110, occasional)
- FLNB: Larsen syndrome (ORPHA:503, occasional); Boomerang dysplasia (ORPHA:1263, frequent)
- SCAPER: Bardet-Biedl syndrome (ORPHA:110, occasional)
- CFAP418: Bardet-Biedl syndrome (ORPHA:110, occasional)
- FLI1: Jacobsen syndrome (ORPHA:2308, frequent)
- EFNB1: Craniofrontonasal dysplasia (ORPHA:1520, frequent)
- EPS15L1: Isolated split hand-split foot malformation (ORPHA:2440, frequent)
- BBS10: Bardet-Biedl syndrome (ORPHA:110, occasional)
- SPECC1L: SPECC1L-related hypertelorism syndrome (ORPHA:1519, frequent)
- SEM1: Isolated split hand-split foot malformation (ORPHA:2440, frequent)
- BMS1: Aplasia cutis congenita (ORPHA:1114, occasional)
- SCLT1: Bardet-Biedl syndrome (ORPHA:110, occasional)
- FANCM: Fanconi anemia (ORPHA:84, occasional)
- TOP2B: B-cell immunodeficiency, distal limb anomalies, and urogenital malformations (OMIM:609296, 1/1)
- FGFR2: Saethre-Chotzen syndrome (ORPHA:794, very frequent); Apert syndrome (ORPHA:87, very frequent); Pfeiffer syndrome type 3 (ORPHA:93260, frequent); 5 more
- UBE2T: Fanconi anemia (ORPHA:84, occasional)
- MED12 (mediator complex subunit 12): FG syndrome type 1 (ORPHA:93932, occasional)
- ABCC9: Cantú syndrome (ORPHA:1517, occasional)
- PALB2: Fanconi anemia (ORPHA:84, occasional)
- CTNND1: Blepharo-cheilo-odontic syndrome (ORPHA:1997, frequent)
- CDH1: Blepharo-cheilo-odontic syndrome (ORPHA:1997, frequent)
- DPYSL5: 3C syndrome (ORPHA:7, occasional)
- BRCA2: Fanconi anemia (ORPHA:84, occasional)
- WNT7A: Fuhrmann syndrome (OMIM:228930, occasional)
- GRIP1: Fraser syndrome (ORPHA:2052, very frequent)
- FREM2: Fraser syndrome (ORPHA:2052, very frequent)
- BAP1 (BRCA1 associated deubiquitinase 1): Kury-Isidor syndrome (OMIM:619762, 3/11)
- RBM8A: Thrombocytopenia-absent radius syndrome (ORPHA:3320, occasional); thrombocytopenia-absent radius syndrome (OMIM:274000, occasional)
- BTRC: Isolated split hand-split foot malformation (ORPHA:2440, frequent)
- IFT172: Bardet-Biedl syndrome (ORPHA:110, occasional)
- FANCG: Fanconi anemia (ORPHA:84, occasional)
- PIEZO2: Gordon syndrome (ORPHA:376, occasional)
- UBE3A: 15q11q13 microduplication syndrome (ORPHA:238446, occasional)
- NSD1: Weaver syndrome (ORPHA:3447, occasional)
- FZD2: Autosomal dominant Robinow syndrome (ORPHA:3107, occasional)
- NOG: Proximal symphalangism (ORPHA:3250, occasional); Brachydactyly type B2 (ORPHA:140908, frequent)
- KIF7: acrocallosal syndrome (OMIM:200990, frequent)
- TBX6: Autosomal recessive spondylocostal dysostosis (ORPHA:2311, occasional)
- CEP19: Bardet-Biedl syndrome (ORPHA:110, occasional)
- BBS4: Bardet-Biedl syndrome (ORPHA:110, occasional)
- NECTIN1: Cleft lip/palate-ectodermal dysplasia syndrome (ORPHA:3253, very frequent)
- ADAMTS3: Hennekam syndrome (ORPHA:2136, occasional)
- SMO: Curry-Jones syndrome (ORPHA:1553, very frequent)
- LFNG: Autosomal recessive spondylocostal dysostosis (ORPHA:2311, occasional)
- CTCF: CTCF-related neurodevelopmental disorder (OMIM:615502, 1/46)
- FANCA: Fanconi anemia (ORPHA:84, occasional)
- TTC8: Bardet-Biedl syndrome (ORPHA:110, occasional)
- DLX5: Isolated split hand-split foot malformation (ORPHA:2440, frequent)
- ALDH1A2: diaphragmatic hernia 4, with cardiovascular defects (OMIM:620025, 1/3)
- APC: Cenani-Lenz syndrome (ORPHA:3258, very frequent)
- DVL1: Autosomal dominant Robinow syndrome (ORPHA:3107, occasional)
- GNA11: Cutis marmorata telangiectatica congenita (ORPHA:1556, occasional)
- IRF6: Autosomal dominant popliteal pterygium syndrome (ORPHA:1300, frequent)
- RIPPLY2 (ripply transcriptional repressor 2): Autosomal recessive spondylocostal dysostosis (ORPHA:2311, occasional)
- ZFX: intellectual developmental disorder, X-linked, syndromic 37 (OMIM:301118, 1/18)
- DVL3: Autosomal dominant Robinow syndrome (ORPHA:3107, occasional)
- BBS12: Bardet-Biedl syndrome (ORPHA:110, occasional)
- CEP290: Bardet-Biedl syndrome (ORPHA:110, occasional)
- MEGF8: Carpenter syndrome (ORPHA:65759, obligate)
- FANCI: Fanconi anemia (ORPHA:84, occasional)
- FANCL: Fanconi anemia (ORPHA:84, occasional)
- FAT4: Hennekam syndrome (ORPHA:2136, occasional)
- LRP4: Cenani-Lenz syndrome (ORPHA:3258, very frequent); Sclerosteosis (ORPHA:3152, very frequent)
- DLX6: Isolated split hand-split foot malformation (ORPHA:2440, frequent)
- GPC3: Simpson-Golabi-Behmel syndrome (ORPHA:373, frequent)
- NSDHL: CHILD syndrome (OMIM:308050, 1/1)
- BBS1: Bardet-Biedl syndrome (ORPHA:110, occasional)
- EOGT (EGF domain specific O-linked N-acetylglucosamine transferase): Adams-Oliver syndrome (ORPHA:974, frequent)
- PNPLA6: Laurence-Moon syndrome (ORPHA:2377, very frequent)
- EZH2 (enhancer of zeste 2 polycomb repressive complex 2 subunit): Weaver syndrome (ORPHA:3447, occasional)
- HES7: Autosomal recessive spondylocostal dysostosis (ORPHA:2311, occasional)
- BRCA1: Fanconi anemia (ORPHA:84, occasional)
- MKS1: Bardet-Biedl syndrome (ORPHA:110, occasional)
- FERMT1: Kindler epidermolysis bullosa (ORPHA:2908, frequent)
- HOXA11: Radio-ulnar synostosis-amegakaryocytic thrombocytopenia syndrome (ORPHA:71289, occasional)
- XRCC2: Fanconi anemia (ORPHA:84, occasional)
- TBX5: Holt-Oram syndrome (ORPHA:392, occasional)
- TSHZ3: 19q13.11 microdeletion syndrome (ORPHA:217346, frequent)
- DHODH: Postaxial acrofacial dysostosis (ORPHA:246, frequent)

Further genes annotated to more specific terms (30):
CPLANE1 H4C9 CHSY1 SHH RTTN SLC6A1 SALL1 ORC1 TM2D3 MAB21L2 NECTIN4 CDH11 CACNA1C TMEM53 ANTXR1 SLC6A11 JUP DCHS1 PORCN CHUK DSP RERE SETBP1 PAX3 PPP2R3C
TWIST2 CDC45 KAT6A NEDD4L LEF1

Identifier: HP:0006101
Synonyms: Partial syndactyly
Parent terms: is a Syndactyly
Child terms with annotated genes: Osseous finger syndactyly (7); Cutaneous finger syndactyly (58)
